Organism: Rattus norvegicus
Source: Gene Ontology annotations
Aspect: molecular function
Evidence codes: IBA biological aspect of ancestor; IEA electronic annotation; ISO sequence orthology; ISS sequence or structural similarity

Genes annotated directly (1):
- Cmas (cytidine monophosphate N-acetylneuraminic acid synthetase): enables, IEA; ISS; IBA; ISO

GO term: N-acylneuraminate cytidylyltransferase activity
Catalysis of the reaction: CTP + N-acylneuraminate = diphosphate + CMP-N-acylneuraminate.
Identifier: GO:0008781
Synonyms: CTP:N-acylneuraminate cytidylyltransferase activity
Parent terms: is a cytidylyltransferase activity
